Organism: Homo sapiens
Source: Harmonizome dataset Sanger Dependency Map Cancer Cell Line Proteomics
Set type: cell line
Association: gene-cell line associations by differential expression of genes across cell lines
Measurement: protein expression by mass spectrometry

Higher abundance (98):
DNMBP, E2F4, HLA-C, HIF1AN, SETX, LCMT1, ZC3H4, LRRC8D, RAD23A, STK4, SMC6, ARHGAP17, SEC23IP, POU2F1, KTI12, EHD1, RABEP2, HDAC1, ALDH7A1, MALT1, LSM7, TNFAIP8, DHPS, COMMD5, MBD2,
SH3GLB2, PTPN6, RPS10P5, LSM6, ALDOC, HYPK, CXorf38, L2HGDH, MBNL1, PDCD4, MYH10, LACTB, TUB, RUFY1, CASP1, NUDCD3, PKN2, MARK3, VPS4B, FEN1, NEK9, ITGB5, SETD3, CUL3, NR3C1,
PTER, SHOC2, CHMP2A, LYSMD2, GBA1, ALDH16A1, BCL2, HSD17B11, IQGAP3, PSMB8, OTUD7B, PI4KA, ADO, FRYL, MPG, PCYT1B, ZMYM4, DERA, PSMB9, SLC9D1, DEF6, CNPY3, UBE3C, FILIP1, ARPC5L,
EXOSC3, SPDL1, PRPS2, SMC5, ITM2C, NCOA7, CCDC50, CSK, ADI1, BID, TXNL1, BRAP, MBD1, NSMCE4A, C19orf53, SWAP70, RNF126, CRIP1, EIF4ENIF1, PPP6R1, PPM1A, CCDC71, CCNK

Lower abundance (96):
POR, ITGAV, MTX2, RASA1, USF2, BZW2, NGDN, NAA38, CAPN7, IGF2BP2, UBE2G2, HNRNPR, CIITA, EVC2, SUPV3L1, NT5C3A, GOLT1B, TBL3, CTNND1, SLC12A9, SF3B3, PITRM1, YIPF4, RCL1, STXBP3,
MRPL38, SLC38A2, UBAP1, VAPA, MUC16, USP36, FKBP8, DDX52, ZNF326, DHX9, CEP250, COQ3, PHF14, RBM19, PRPF8, KBTBD2, ATG9A, PPT1, MCCC1, AHCTF1, EMC7, RAP2C, STX12, RRP9, ERLIN1,
RBM42, GNA13, RPS27, ROCK2, OSBPL8, ESYT2, PARN, SNRNP40, MRPS18B, EHMT2, UXT, HCCS, AP2B1, DSP, COQ7, NDRG3, LOC105375484, GALT, ANXA1, DDX39B, NDUFS2, TMEM43, AP2M1, ERH, SLC39A10,
ACTR5, CENPP, CTSA, OPA3, NSUN4, PTCD3, CERS2, UTP15, ARL8B, RAP1A, RAB2A, SEC63, NUP155, PRKAR2A, NUP160, NMD3, VAPB, DDX28, NAGA, RTN4, RHOT1

Set: GRANTA-519
cell line derived from B-Cell Non-Hodgkin's Lymphoma Tumour (Cell Model Passports, SIDM01058)
Link: https://cellmodelpassports.sanger.ac.uk/passports/SIDM01058
